Organism: Homo sapiens
Source: CellMarker 2.0
Tissue: Gall bladder
Condition: Gallbladder adenocarcinoma

Marker genes (1):
- CD163 (CD163 molecule): experiment (PMID 34171432)

Cell type: M2 macrophage, Gall bladder, Gallbladder adenocarcinoma
Cell Ontology: CL:0000890
Papers: Single-cell RNA-sequencing atlas reveals an MDK-dependent immunosuppressive environment in ErbB pathway-mutated gallbladder cancer. Journal of hepatology 2021 (PMID 34171432)
